PD139550
Homo sapiens, Probes & Drugs

Targets (4):
- FAAH (fatty acid amide hydrolase): covalent; biochemical pActivity 9.0
- ABHD6 (abhydrolase domain containing 6, acylglycerol lipase): biochemical pActivity 4.01
- CES1D: biochemical pActivity 6.28
- MGLL (monoglyceride lipase): biochemical pActivity 5.7
